# U251 Secretory S1 30609389

Organism: Homo sapiens
Source: Enrichr library SubCell BarCode
Set type: proteins located in a subcellular compartment
Resource: http://www.subcellbarcode.org/

Genes (400):
ABCA3, ABCB6, ABCB9, ABCC10, ABCD1, ABCD4, ABHD17B, ACP2, ADIPOR1, ADM, AGPS, AGTRAP, AMFR, AP1AR, APOL6, ARFRP1, ARL8A, ARL8B, ARMCX1, ARRDC3, ATG9A, ATL1, ATL2, ATP13A2, ATP2C1,
ATP6V0A1, ATP6V0A2, ATP6V0C, ATP6V0D1, ATP6V1G1, ATP9A, ATP9B, B3GNT2, B3GNT9, B4GALT1, B4GALT2, B4GALT4, BASP1, BET1L, BMERB1, BORCS5, BORCS6, BPNT2, BRI3, C1GALT1, C5orf15, C6orf47, CASD1, CAVIN2, CCDC126,
CCDC61, CD63, CHST11, CHST14, CHST2, CHST3, CHSY1, CLCN3, CLCN5, CLCN6, CLCN7, CLMN, CLN3, CNST, CPD, CRACR2A, CSF1R, CSGALNACT2, DAGLB, DENND11, DNAJC13, DNAJC5, DNER, DRAM2, DSE,
EBAG9, EFCAB14, ELMOD1, ENDOD1, ENTPD4, ENTPD6, ENTPD7, EPDR1, ESYT1, EXTL2, FAM174A, FAM174B, FAM177A1, FAM20C, FAM219A, FAM219B, FAM234B, FAM3C, FCGRT, FKRP, FLOT2, FRRS1, FTH1, FTL, FURIN,
FUT8, GALNT1, GALNT11, GALNT2, GBA1, GCNT1, GCNT2, GINM1, GLCE, GLG1, GLT8D1, GOLGA2, GOLGA5, GOLGB1, GOLIM4, GOLM1, GOLM2, GOSR1, GPM6A, GPR107, GPR108, GPR155, GPRC5A, GRIK2, HERC2,
HERC5, HERPUD2, HFE, HGSNAT, HS2ST1, HS6ST2, IGF2R, INPP5K, ITFG1, ITM2B, ITM2C, JTB, KDELR3, KIAA0319L, KIAA1328, KIAA2013, LAMP1, LAMP2, LAMTOR1, LAMTOR2, LAMTOR3, LAMTOR5, LDLR, LGALS3BP, LMBRD1,
LMBRD2, LMTK2, LNPEP, LRP10, LRP12, M6PR, MAN1A1, MAN1A2, MAN1B1, MANSC1, MAP3K12, MBTPS1, MCOLN1, MCOLN2, MEGF9, MFAP3, MFSD1, MFSD12, MFSD6, MFSD8, MGAT1, MGAT5, MOSPD2, MR1, MRC2,
MREG, MRPL35, MXRA7, MYCBP2, NBAS, NCOA4, NDFIP1, NDFIP2, NDST1, NDST2, NEURL4, NIPA2, NPC1, NSF, OSTM1, P2RX4, PAQR3, PBXIP1, PCM1, PCSK7, PDZD8, PEX14, PEX16, PI4K2A, PI4K2B,
PIP4P1, PIP4P2, PLD1, PMEPA1, POMGNT1, PSEN2, PTTG1IP, QSOX2, RAB11B, RAB11FIP1, RAB11FIP2, RAB14, RAB15, RAB1A, RAB1B, RAB2A, RAB2B, RAB33B, RAB39A, RAB39B, RAB43, RAB4A, RAB6A, RAB6B, RAB7A,
RAB9A, RAB9B, REEP2, REEP5, RER1, RETREG1, RETREG2, RHBDD3, RINT1, RNF13, RNF130, RNF149, RNF167, RNF182, RNF185, RPS26, RRAGC, RTN1, RTN3, RTN4, SCAMP1, SCAMP2, SCAMP3, SCARB2, SCFD2,
SERINC1, SERINC3, SFT2D1, SFT2D3, SGMS1, SGMS2, SIDT2, SLC10A3, SLC12A4, SLC12A9, SLC15A4, SLC17A5, SLC18B1, SLC2A10, SLC2A13, SLC2A6, SLC2A8, SLC30A5, SLC30A6, SLC30A7, SLC35A1, SLC35A2, SLC35A5, SLC35B2, SLC35B3,
SLC35B4, SLC35C1, SLC35E1, SLC35E3, SLC35F5, SLC35F6, SLC35H1, SLC36A4, SLC38A12, SLC38A2, SLC38A7, SLC38A9, SLC39A1, SLC41A1, SLC41A2, SLC45A1, SLC46A3, SLC49A4, SLC60A2, SLC71A2, SLC9A7, SLC9A8, SLC9A9, SLMAP, SNX11,
SNX13, SNX14, SNX19, SNX25, SORT1, SPNS1, SPPL2A, SPPL3, SPRY1, SPRY4, SPRYD3, SPRYD7, ST3GAL1, ST3GAL4, ST6GALNAC3, ST6GALNAC4, STARD3, STARD3NL, STK11IP, STOM, STX12, STX16, STX18, STX6, STX7,
STX8, SV2A, SYNGR2, SYT1, TCIRG1, TEX2, TFRC, TGOLN2, TM4SF1, TM9SF2, TM9SF3, TM9SF4, TMBIM6, TMEM106A, TMEM106B, TMEM106C, TMEM115, TMEM127, TMEM161B, TMEM165, TMEM168, TMEM175, TMEM181, TMEM184C, TMEM192,
TMEM243, TMEM268, TMEM44, TMEM59, TMEM63A, TMEM87A, TMEM87B, TMEM9B, TMF1, TNFRSF21, TPCN1, TPCN2, TPRG1L, TRAM2, TRANK1, TRIM14, TSPAN10, TSPAN3, TSPAN31, TSPAN4, TSPAN6, TSPAN9, TSPYL5, TTYH3, UBIAD1,
UGCG, UNC93B1, UST, UXS1, VAMP4, VAMP7, VEZT, VRK2, VSIG10, VTI1A, VTI1B, WDFY1, WWP2, XK, YIPF1, YIPF2, YIPF3, YIPF4, YIPF6, ZDHHC13, ZDHHC17, ZFPL1, ZFYVE27, ZNF205, ZNF70
